ALDH3A1 (Homo sapiens): relations recorded in MSigDB transcription factor motif sets

ALDH3A1 has its expression controlled by ETS2; GTF2A1; GTF2A2; NFIL3.